GO term: cholesterol binding
Species: Sus scrofa
Database: Gene Ontology annotations
Description: Binding to cholesterol (cholest-5-en-3-beta-ol); the principal sterol of vertebrates and the precursor of many steroids, including bile acids and steroid hormones.
Identifier: GO:0015485
Parent terms: is a sterol binding; is a alcohol binding
Aspect: molecular function
Evidence codes: IBA biological aspect of ancestor; IDA direct assay; IEA electronic annotation; ISS sequence or structural similarity

Genes annotated directly (11):
- APOD (apolipoprotein D): enables, ISS; IBA
- NPC1 (NPC intracellular cholesterol transporter 1): enables, IBA
- NPC1L1 (NPC1 like intracellular cholesterol transporter 1): enables, IBA
- NPC2 (NPC intracellular cholesterol transporter 2): enables, IDA PMID:10366780; IBA
- OSBPL1A (oxysterol binding protein like 1A): enables, IBA
- PMP2 (peripheral myelin protein 2): enables, ISS; IEA
- PPP1R1B (protein phosphatase 1 regulatory inhibitor subunit 1B): enables, IEA; IBA
- STAR (steroidogenic acute regulatory protein): enables, IEA; IBA
- STARD4 (StAR related lipid transfer domain containing 4): enables, IEA; IBA
- STING1 (stimulator of interferon response cGAMP interactor 1): enables, ISS; IEA
- VDAC2 (voltage dependent anion channel 2): enables, ISS

Genes annotated directly: enables, IEA (12):
ANXA6 CD81 FABP1 GPR155 MINAR2 SIDT1 SLC38A9 SMO STARD3NL SULT2B1 SYP TSPO2

Genes annotated directly: enables, IBA; IEA (11):
- OSBPL10 (oxysterol binding protein like 10)
- OSBPL5 (oxysterol binding protein like 5)
- OSBPL7 (oxysterol binding protein like 7)
- OSBPL3 (oxysterol binding protein like 3)
- GRAMD1B (GRAM domain containing 1B)
- SOAT2 (sterol O-acyltransferase 2)
- OSBPL8 (oxysterol binding protein like 8)
- SOAT1 (sterol O-acyltransferase 1)
- STARD5 (StAR related lipid transfer domain containing 5)
- GRAMD1C (GRAM domain containing 1C)
- OSBP2 (oxysterol binding protein 2)
